Transcription factor: ASH2L (ASH2 like, histone lysine methyltransferase complex subunit) (part 2 of 3)
Species: Homo sapiens
Database: TFLink, small- and large-scale evidence

Targets, continued:
GSTM3, GSTM4, GSTO2, GSTP1, GSTZ1, GTF2A1, GTF2A2, GTF2B, GTF2E1, GTF2E2, GTF2F2, GTF2H1, GTF2H2C, GTF2H3, GTF2I, GTF2IRD1, GTF3A, GTF3C1, GTF3C2, GTF3C3, GTF3C4, GTF3C5, GTF3C6, GTPBP1, GTPBP10,
GTPBP2, GTPBP3, GTPBP4, GTPBP8, GTSE1, GUCA2A, GUCD1, GUCY1B1, GUF1, GUK1, GULP1, GUSB, GVQW3, GXYLT1, GXYLT2, GYG1, GYS1, GZF1, H1-10, H1-2, H1-3, H1-4, H2AC11, H2AC12, H2AC14,
H2AC18, H2AC21, H2AC4, H2AC6, H2AX, H2AZ1, H2AZ2, H2BC11, H2BC12, H2BC13, H2BC14, H2BC15, H2BC17, H2BC21, H2BC26, H2BC4, H2BC5, H3-3A, H3C1, H4C1, H6PD, HAAO, HABP2, HABP4, HACD1,
HACD2, HACD3, HACE1, HACL1, HACL2, HADH, HADHA, HADHB, HAGH, HAGHL, HAL, HAO1, HAPSTR1, HARBI1, HARS1, HARS2, HAS2, HASPIN, HAT1, HAUS1, HAUS2, HAUS3, HAUS4, HAUS5, HAUS6,
HAUS8, HAVCR2, HAX1, HBEGF, HBM, HBP1, HCCS, HCFC1, HCFC1R1, HCFC2, HCN2, HDAC1, HDAC11, HDAC2, HDAC3, HDAC4, HDAC5, HDAC6, HDAC7, HDAC8, HDDC2, HDGF, HDGFL2, HDGFL3, HDHD2,
HDHD3, HDLBP, HEATR1, HEATR5A, HEATR5B, HEBP2, HECTD1, HECTD2, HECTD3, HECTD4, HECW2, HEG1, HELB, HELLS, HELQ, HEMK1, HEMK2, HERC1, HERC3, HERC4, HERC5, HERC6, HERPUD2, HES6, HESX1,
HEXA, HEXB, HEXD, HEXIM1, HEXIM2, HEY1, HGD, HGH1, HGS, HGSNAT, HHAT, HIBADH, HIBCH, HIF1A, HIF1AN, HIGD1A, HIGD2A, HIGD2B, HIKESHI, HILPDA, HINFP, HINT2, HINT3, HIP1, HIP1R,
HIPK2, HIPK3, HIRA, HIRIP3, HIVEP1, HIVEP2, HJURP, HK1, HK2, HLA-DMA, HLA-DMB, HLA-DPA1, HLA-F, HLCS, HLTF, HM13, HMBOX1, HMBS, HMG20A, HMG20B, HMGA1, HMGB1, HMGB2, HMGCL, HMGCR,
HMGCS1, HMGCS2, HMGN1, HMGN2, HMGN3, HMGN4, HMGXB3, HMGXB4, HMMR, HMOX1, HMSD, HNF1A, HNF4G, HNMT, HNRNPA0, HNRNPA1, HNRNPA2B1, HNRNPA3, HNRNPAB, HNRNPC, HNRNPD, HNRNPDL, HNRNPF, HNRNPH2, HNRNPH3,
HNRNPK, HNRNPL, HNRNPLL, HNRNPR, HNRNPU, HNRNPUL2, HNRNPUL2-BSCL2, HOMER1, HOMER2, HOMEZ, HOOK1, HOOK2, HOOK3, HOXA11, HOXA5, HOXA9, HOXC4, HOXC6, HOXD1, HOXD10, HOXD3, HP1BP3, HPD, HPF1, HPS1,
HPS3, HPS4, HPS5, HPS6, HRAS, HRCT1, HROB, HS1BP3, HS2ST1, HS3ST1, HS6ST3, HSBP1, HSCB, HSD11B1L, HSD11B2, HSD17B11, HSD17B12, HSD17B4, HSD17B6, HSD17B8, HSDL2, HSF1, HSF2BP, HSP90AA1, HSP90AB1,
HSP90B1, HSPA13, HSPA14, HSPA1A, HSPA1B, HSPA2, HSPA4, HSPA4L, HSPA5, HSPA6, HSPA8, HSPA9, HSPB1, HSPB2, HSPB2-C11orf52, HSPB6, HSPBAP1, HSPBP1, HSPD1, HSPE1, HSPE1-MOB4, HSPG2, HSPH1, HTATIP2, HTATSF1,
HTD2, HTR1A, HTRA2, HTRA4, HTT, HUNK, HUS1, HVCN1, HYAL2, HYAL3, HYCC1, HYCC2, HYKK, HYOU1, HYPK, IARS1, IBA57, IBTK, ICA1, ICA1L, ICAM2, ICE2, ID1, ID2, ID4,
IDE, IDH1, IDH2, IDH3B, IDH3G, IDI1, IER2, IER3IP1, IER5, IFFO2, IFI16, IFI27L1, IFI30, IFI35, IFI44, IFI6, IFIH1, IFIT1, IFIT2, IFIT3, IFIT5, IFITM2, IFNAR1, IFNAR2, IFNGR1,
IFRD1, IFT122, IFT140, IFT172, IFT20, IFT22, IFT25, IFT38, IFT52, IFT54, IFT56, IFT57, IFT70A, IFT70B, IFT74, IFT80, IFT81, IFTAP, IGDCC3, IGF1, IGF1R, IGF2BP1, IGF2BP3, IGF2R, IGFBP7,
IGFL4, IGFLR1, IGHMBP2, IGHV1-69D, IGSF23, IGSF3, IGSF8, IGSF9, IGSF9B, IKBIP, IKBKB, IKBKE, IKBKG, IKZF1, IKZF2, IKZF3, IKZF4, IKZF5, IL10RA, IL10RB, IL12A, IL12B, IL12RB1, IL15, IL15RA,
IL16, IL17D, IL17RA, IL17RD, IL18, IL18R1, IL1R1, IL1RAP, IL20RA, IL23A, IL23R, IL24, IL33, IL40, IL4I1, IL4R, IL5, IL5RA, IL6ST, IL7, ILDR2, ILF2, ILF3, ILK, ILRUN,
IMMP1L, IMMP2L, IMMT, IMP4, IMPA1, IMPA2, IMPDH1, IMPDH2, INAFM1, INAFM2, INCENP, INF2, ING1, ING2, ING3, ING4, ING5, INHA, INHBE, INIP, INKA1, INKA2, INO80, INO80B, INO80B-WBP1,
INO80C, INO80D, INO80E, INPP1, INPP4A, INPPL1, INSIG2, INSM2, INSR, INSRR, INSYN2B, INTS1, INTS11, INTS12, INTS13, INTS14, INTS15, INTS2, INTS4, INTS5, INTS6, INTS6L, INTS7, INTS9, INTU,
INVS, IP6K1, IP6K2, IPMK, IPO11, IPO13, IPO4, IPO7, IPO8, IPPK, IQCB1, IQCE, IQCH, IQCK, IQCN, IQGAP1, IQGAP2, IQSEC2, IRAG2, IRAK1BP1, IRAK2, IRAK4, IREB2, IRF2, IRF2BPL,
IRF3, IRF6, IRGQ, IRS2, IRS4, IRX3, IRX4, ISCA2, ISCU, ISG15, ISG20L2, ISOC1, ISOC2, IST1, ISX, ISY1, ITCH, ITFG2, ITGA7, ITGAV, ITGB1, ITGB1BP1, ITGB3BP, ITGB8, ITIH5,
ITK, ITM2B, ITM2C, ITPA, ITPK1, ITPKA, ITPKB, ITPKC, ITPR2, ITPRID2, ITPRIP, ITPRIPL2, ITSN1, IVD, IVL, IVNS1ABP, IWS1, IZUMO4, JADE1, JADE2, JAG1, JAGN1, JAK1, JAK2, JAK3,
JAM3, JARID2, JAZF1, JKAMP, JMJD1C, JMJD4, JMJD6, JMJD8, JMY, JOSD1, JOSD2, JPH4, JPT1, JRK, JRKL, JTB, JUN, JUND, JUP, KANK1, KANSL1, KANSL1L, KANSL2, KARS1, KAT14,
KAT2B, KAT5, KAT6A, KAT6B, KAT7, KAT8, KATNA1, KATNAL1, KATNAL2, KATNB1, KATNBL1, KAZN, KBTBD2, KBTBD3, KBTBD4, KBTBD6, KBTBD7, KCMF1, KCNAB2, KCNB1, KCNC3, KCND2, KCNH1, KCNH2, KCNH4,
KCNH8, KCNIP4, KCNK12, KCNK13, KCNK5, KCNQ3, KCNQ4, KCNS1, KCNT2, KCTD1, KCTD10, KCTD14, KCTD15, KCTD16, KCTD2, KCTD20, KCTD21, KCTD3, KCTD5, KCTD7, KCTD9, KDELR1, KDF1, KDM1A, KDM2A,
KDM2B, KDM3A, KDM3B, KDM4D, KDM5A, KDM5C, KDM5D, KDM6A, KDM6B, KDM7A, KDM8, KDSR, KEAP1, KGD4, KHDC1, KHDC4, KHDRBS1, KHK, KIAA0232, KIAA0319, KIAA0319L, KIAA0513, KIAA0586, KIAA0753, KIAA0825,
KIAA0930, KIAA1143, KIAA1191, KIAA1217, KIAA1328, KIAA1549, KIAA1586, KIAA1614, KIAA1671, KIAA1958, KICS2, KIDINS220, KIF11, KIF12, KIF13A, KIF13B, KIF15, KIF16B, KIF17, KIF18A, KIF18B, KIF1A, KIF1B, KIF20A, KIF20B,
KIF21A, KIF22, KIF23, KIF27, KIF2A, KIF2C, KIF3A, KIF3B, KIF4A, KIF5B, KIF5C, KIF9, KIFAP3, KIFBP, KIFC3, KIN, KIZ, KLC1, KLC2, KLC4, KLF15, KLF16, KLF4, KLF5, KLHDC1,
KLHDC10, KLHDC2, KLHDC3, KLHDC7A, KLHDC8B, KLHDC9, KLHL17, KLHL18, KLHL2, KLHL20, KLHL21, KLHL22, KLHL23, KLHL26, KLHL27, KLHL28, KLHL36, KLHL41, KLHL42, KLHL7, KLHL8, KLK10, KLK13, KLK2, KLLN,
KLRG1, KMO, KMT2B, KMT2C, KMT2D, KMT2E, KMT5A, KMT5B, KMT5C, KNL1, KNOP1, KNSTRN, KNTC1, KPNA1, KPNA2, KPNA3, KPNA4, KPNA5, KPNA6, KPTN, KRABD2, KRABD3, KRAS, KRCC1, KRI1,
KRIT1, KRR1, KRT222, KRT4, KRT8, KRT80, KRTAP10-5, KRTAP10-7, KRTAP23-1, KRTAP27-1, KRTCAP2, KRTDAP, KSR1, KSR2, KTI12, KTN1, KXD1, KYAT1, KYAT3, L2HGDH, L3HYPDH, L3MBTL1, L3MBTL2, L3MBTL3, L3MBTL4,
LACTB, LACTB2, LACTBL1, LAMA3, LAMB1, LAMB2, LAMB3, LAMC1, LAMC2, LAMP1, LAMTOR1, LAMTOR2, LAMTOR3, LAMTOR4, LAMTOR5, LANCL1, LANCL2, LAP3, LAPTM4A, LARGE2, LARP1, LARP1B, LARP4, LARP4B, LARP6,
LARP7, LARS1, LARS2, LAS1L, LAT2, LATS1, LATS2, LAX1, LBHD1, LBR, LCA5, LCA5L, LCAT, LCK, LCLAT1, LCMT1, LCMT2, LCN15, LCOR, LCORL, LCP1, LDB1, LDB2, LDHA, LDHB,
LDHC, LDLR, LDLRAD3, LEKR1, LEMD2, LEMD3, LENG1, LENG8, LEO1, LEPR, LEPROT, LEPROTL1, LETM1, LETM2, LETMD1, LFNG, LGALS1, LGALS3, LGI3, LGMN, LGR4, LHFPL1, LHFPL3, LHPP, LIAS,
LIAT1, LIFR, LIG1, LIG3, LIG4, LIMA1, LIMCH1, LIMD1, LIMD2, LIMK2, LIMS1, LIN28B, LIN37, LIN52, LIN54, LIN7B, LIN7C, LIN9, LINC02961, LINS1, LIPA, LIPG, LIPH, LIPT1, LIPT2,
LLGL2, LLPH, LMAN1, LMAN2, LMAN2L, LMBR1, LMBR1L, LMBRD1, LMBRD2, LMCD1, LMF2, LMNA, LMNB2, LMNTD1, LMNTD2, LMO4, LMO7, LMTK2, LMTK3, LNP1, LNPEP, LNX1, LNX2, LOC102723971, LOC112694756,
LOC645967, LOC730098, LONP1, LONP2, LONRF1, LOX, LPAR3, LPCAT3, LPCAT4, LPIN3, LPP, LPXN, LRAT, LRATD2, LRBA, LRCH3, LRCH4, LRFN2, LRFN3, LRFN4, LRIG1, LRIG2, LRIG3, LRMDA, LRP10,
LRP11, LRP12, LRP3, LRP6, LRP8, LRPAP1, LRPPRC, LRR1, LRRC1, LRRC14, LRRC15, LRRC23, LRRC25, LRRC27, LRRC28, LRRC31, LRRC37A3, LRRC37B, LRRC40, LRRC41, LRRC42, LRRC46, LRRC47, LRRC49, LRRC4C,
LRRC56, LRRC57, LRRC58, LRRC59, LRRC63, LRRC69, LRRC74B, LRRC75A, LRRC75B, LRRC8A, LRRC8B, LRRC8D, LRRCC1, LRRFIP1, LRRFIP2, LRRIQ1, LRRIQ3, LRRK1, LRRTM3, LRSAM1, LRWD1, LSG1, LSM1, LSM10, LSM12,
LSM14A, LSM14B, LSM2, LSM3, LSM4, LSM5, LSM6, LSM7, LSM8, LSR, LTA, LTA4H, LTAP1, LTBP3, LTBP4, LTBR, LTN1, LTO1, LTV1, LUC7L, LUC7L2, LUC7L3, LURAP1, LURAP1L, LUZP1,
LUZP2, LXN, LYAR, LYN, LYPD4, LYPD5, LYPD6, LYPD6B, LYPLA1, LYPLAL1, LYRM1, LYRM2, LYRM4, LYRM7, LYSET, LYSMD1, LYSMD3, LYSMD4, LZIC, LZTR1, LZTS3, M1AP, M6PR, MAB21L3, MAB21L4,
MACC1, MACF1, MACIR, MACO1, MACROD1, MACROD2, MACROH2A2, MAD2L1, MAD2L1BP, MADD, MAEA, MAF1, MAFK, MAGEH1, MAGI1, MAGI2, MAGI3, MAGOH, MAGOHB, MAIP1, MAJIN, MAK, MAK16, MAL2, MAMDC4,
MAML1, MAML2, MAML3, MAN1A2, MAN1B1, MAN2A2, MAN2C1, MANBA, MANBAL, MANEA, MANF, MAP1A, MAP1LC3B2, MAP2K1, MAP2K2, MAP2K4, MAP2K5, MAP3K1, MAP3K10, MAP3K11, MAP3K12, MAP3K13, MAP3K19, MAP3K2, MAP3K21,
MAP3K3, MAP3K4, MAP3K5, MAP3K6, MAP3K7, MAP3K8, MAP4, MAP4K1, MAP4K2, MAP4K3, MAP4K5, MAP7D1, MAP9, MAPDA, MAPK1, MAPK14, MAPK1IP1L, MAPK3, MAPK6, MAPK7, MAPK8, MAPK8IP3, MAPK9, MAPKAP1, MAPKAPK2,
MAPKAPK5, MAPKBP1, MARCHF11, MARCHF3, MARCHF5, MARCHF6, MARCHF7, MARCHF8, MARCHF9, MARCKS, MARF1, MARK1, MARK2, MARK3, MARK4, MARS1, MARS2, MASP1, MASP2, MAST1, MASTL, MAT1A, MAT2A, MAT2B, MATCAP1,
MATCAP2, MATN1, MATR3, MAVS, MAX, MAZ, MB21D2, MBD1, MBD2, MBD3L1, MBD4, MBD5, MBIP, MBLAC2, MBNL1, MBNL2, MBNL3, MBOAT1, MBOAT2, MBOAT7, MBTPS1, MBTPS2, MC3R, MCAT, MCC,
MCCC1, MCEE, MCF2L, MCF2L2, MCFD2, MCL1, MCM10, MCM2, MCM3, MCM3AP, MCM4, MCM5, MCM6, MCM7, MCM8, MCM9, MCMBP, MCMDC2, MCOLN1, MCRIP1, MCRIP2, MCRS1, MCTP2, MCTS1, MCU,
MDGA2, MDH1, MDH1B, MDH2, MDM2, MDM4, MDN1, MDP1, ME2, ME3, MEAF6, MEAK7, MECOM, MECR, MED1, MED10, MED12, MED13, MED14, MED15, MED16, MED17, MED18, MED19, MED20,
MED21, MED22, MED23, MED24, MED25, MED26, MED27, MED28, MED29, MED30, MED4, MED7, MED8, MED9, MEF2A, MEF2B, MEF2C, MEGF8, MEGF9, MEIOSIN, MEIS1, MEIS2, MELK, MEMO1, MEPCE,
MESD, MESP1, MEST, MET, METAP1, METAP1D, METAP2, METTL1, METTL13, METTL14, METTL15, METTL16, METTL17, METTL18, METTL22, METTL23, METTL24, METTL25, METTL25B, METTL26, METTL2A, METTL2B, METTL3, METTL4, METTL5,
METTL6, METTL8, METTL9, MEX3C, MFAP1, MFAP3, MFAP3L, MFF, MFHAS1, MFN1, MFN2, MFSD11, MGA, MGAT1, MGAT2, MGAT4A, MGAT5, MGAT5B, MGLL, MGME1, MGP, MGRN1, MGST2, MGST3, MIA2,
MIA3, MIB1, MIB2, MICAL1, MICAL3, MICALL2, MICOS10, MICOS10-NBL1, MICOS13, MICU1, MICU2, MICU3, MID1, MID1IP1, MIDEAS, MIEF2, MIER2, MIF4GD, MIGA1, MIGA2, MIMS1, MIMS2, MINDY1, MINDY2, MINDY3,
MINK1, MINPP1, MIOS, MIPEP, MIPOL1, MIR1915HG, MIS12, MIS18A, MIS18BP1, MISFA, MISO1, MITD1, MITF, MIX23, MIXL1, MKI67, MKKS, MKLN1, MKNK2, MKRN1, MKRN2, MKS1, MLEC, MLF1, MLH1,
MLLT10, MLLT11, MLLT3, MLST8, MLXIP, MMAB, MMACHC, MMADHC, MMP10, MMP11, MMP15, MMP16, MMP2, MMP24, MMP24OS, MMP25, MMP26, MMS22L, MMUT, MNAT1, MND1, MNMIP1, MNS1, MOB1A, MOB1B,
MOB2, MOB3A, MOB3C, MOB4, MOCOS, MOCS1, MOCS2, MOCS3, MOGAT1, MOGAT3, MOGS, MOK, MON1A, MON1B, MON2, MORC2, MORC3, MORC4, MORF4L1, MORN1, MORN2, MORN3, MORN4, MORN5, MOSMO,
MOSPD1, MOSPD2, MOSPD3, MOV10, MPC2, MPDU1, MPHOSPH10, MPHOSPH8, MPI, MPLKIP, MPND, MPP4, MPP7, MPRIP, MPV17, MPV17L2, MPZL1, MPZL2, MPZL3, MRE11, MRFAP1L1, MRM2, MRM3, MROH1, MRPL1,
MRPL10, MRPL12, MRPL13, MRPL15, MRPL16, MRPL17, MRPL18, MRPL19, MRPL2, MRPL20, MRPL21, MRPL22, MRPL24, MRPL27, MRPL3, MRPL30, MRPL32, MRPL33, MRPL36, MRPL39, MRPL4, MRPL41, MRPL42, MRPL43, MRPL44,
MRPL46, MRPL47, MRPL49, MRPL50, MRPL51, MRPL52, MRPL53, MRPL54, MRPL55, MRPL57, MRPL58, MRPL9, MRPS10, MRPS11, MRPS12, MRPS14, MRPS15, MRPS16, MRPS17, MRPS18A, MRPS18B, MRPS18C, MRPS2, MRPS21, MRPS22,
MRPS23, MRPS24, MRPS25, MRPS27, MRPS28, MRPS30, MRPS31, MRPS33, MRPS34, MRPS35, MRPS5, MRPS6, MRPS7, MRPS9, MRRF, MRS2, MRTFA, MRTFB, MRTO4, MS4A12, MS4A14, MS4A7, MSANTD2, MSANTD3, MSANTD4,
MSC, MSH2, MSH3, MSH6, MSI2, MSL2, MSMO1, MSRB1, MSRB3, MST1, MST1R, MSTO1, MT1X, MT2A, MTA2, MTA3, MTAP, MTARC1, MTARC2, MTBP, MTCH1, MTCH2, MTCL1, MTCL2, MTCL3,
MTDH, MTERF1, MTERF3, MTERF4, MTF1, MTF2, MTFP1, MTFR1, MTFR1L, MTG1, MTG2, MTHFD1L, MTHFD2, MTHFD2L, MTHFR, MTHFS, MTHFSD, MTIF2, MTIF3, MTLN, MTMR10, MTMR12, MTMR14, MTMR2, MTMR3,
MTMR4, MTMR9, MTNAP1, MTO1, MTOR, MTPAP, MTPN, MTR, MTRES1, MTREX, MTRF1, MTRF1L, MTRFR, MTRNR2L1, MTRR, MTTP, MTURN, MTX1, MTX2, MUC1, MUC15, MUL1, MUS81, MUTYH, MVD,
MVK, MX1, MXD1, MXI1, MXRA7, MYADM, MYB, MYBL1, MYBPC2, MYCBP, MYCBP2, MYD88, MYDGF, MYEF2, MYG1, MYH10, MYH7, MYH9, MYL11, MYL12A, MYL12B, MYL6, MYL6B, MYLIP, MYLK4,
MYNN, MYO10, MYO15B, MYO18A, MYO1E, MYO3B, MYO6, MYO9A, MYO9B, MYOF, MYOM1, MYORG, MYPOP, MYSM1, MZF1, MZT1, MZT2B, N4BP1, N4BP2, N4BP2L1, N4BP2L2, NAA15, NAA16, NAA20, NAA25,
NAA30, NAA35, NAA40, NAA50, NAA60, NAA80, NAALADL2, NAB1, NAB2, NABP1, NACA, NACC1, NADK, NADK2, NADSYN1, NAE1, NAF1, NAGA, NAGK, NAGLU, NAGPA, NAIF1, NALF2, NAMPT, NANP,
NANS, NAP1L1, NAP1L3, NAP1L4, NAPA, NAPB, NAPEPLD, NAPG, NARF, NARS2, NAT1, NAT10, NAT9, NATD1, NAV2, NAXD, NAXE, NBAS, NBDY, NBEA, NBEAL1, NBEAL2, NBL1, NBN, NBPF1,
NBPF11, NBPF12, NBPF15, NBPF3, NBR1, NCAPD2, NCAPD3, NCAPG, NCAPG2, NCAPH, NCAPH2, NCBP1, NCBP2, NCBP2AS2, NCBP3, NCDN, NCEH1, NCK1, NCKAP5, NCKAP5L, NCKIPSD, NCOA1, NCOA2, NCOA3, NCOA4,
NCOA5, NCOA6, NCOA7, NCOR1, NCSTN, NDC1, NDC80, NDE1, NDFIP2, NDOR1, NDRG2, NDRG3, NDST2, NDUFA11, NDUFA12, NDUFA13, NDUFA2, NDUFA3, NDUFA5, NDUFA7, NDUFA8, NDUFA9, NDUFAB1, NDUFAF1, NDUFAF2,
NDUFAF3, NDUFAF4, NDUFAF5, NDUFAF6, NDUFAF7, NDUFAF8, NDUFB1, NDUFB10, NDUFB2, NDUFB3, NDUFB5, NDUFB6, NDUFB7, NDUFB8, NDUFB9, NDUFC1, NDUFC2, NDUFC2-KCTD14, NDUFS1, NDUFS3, NDUFS4, NDUFS5, NDUFS7, NDUFS8, NDUFV1,
NDUFV2, NDUFV3, NEBL, NECAB3, NECAP1, NECAP2, NECTIN1, NECTIN2, NECTIN4, NEDD1, NEDD4, NEDD4L, NEDD8, NEDD8-MDP1, NEK1, NEK10, NEK11, NEK2, NEK3, NEK4, NEK7, NEK9, NELFA, NELFB, NELFE,
NEMF, NEMP1, NEMP2, NENF, NEO1, NET1, NETO1, NETO2, NEU1, NEURL1B, NEURL2, NEURL4, NF1, NF2, NFAT5, NFATC2, NFE2, NFE2L1, NFE2L2, NFE2L3, NFIA, NFIB, NFIC, NFIX, NFKB1,
NFKB2, NFKBIA, NFKBIB, NFKBID, NFKBIZ, NFS1, NFU1, NFX1, NFXL1, NFYA, NFYC, NGDN, NGLY1, NGRN, NHEJ1, NHLRC1, NHLRC2, NHLRC3, NHP2, NHSL1, NHSL3, NIBAN2, NICN1, NICOL1, NIF3L1,
NIFK, NIN, NINJ1, NIP7, NIPA1, NIPA2, NIPAL1, NIPAL3, NIPBL, NIPSNAP1, NIPSNAP2, NIPSNAP3B, NIT1, NIT2, NKAIN4, NKAP, NKAPD1, NKD1, NKIRAS1, NKIRAS2, NKRF, NKTR, NKX2-6, NKX6-1, NLE1,
NLGN1, NLGN2, NLGN4Y, NLRC5, NLRP1, NLRP14, NLRX1, NMD3, NME1, NME2, NME3, NME5, NME6, NME7, NMI, NMNAT1, NMRK1, NMT1, NNAT, NNT, NOA1, NOAZFP, NOB1, NOBOX, NOC2L,
NOC3L, NOC4L, NOD1, NOL10, NOL11, NOL12, NOL6, NOL7, NOL8, NOL9, NOLC1, NOM1, NOP10, NOP14, NOP16, NOP2, NOP53, NOP56, NOP58, NOP9, NOSIP, NOSTRIN, NOTCH1, NOXA1, NOXO1,
NPAS1, NPAT, NPC1, NPC2, NPDC1, NPHP1, NPHP3, NPHP4, NPIPB2, NPL, NPM1, NPM3, NPR1, NPR2, NPRL2, NPRL3, NPY5R, NQO1, NQO2, NR1D1, NR1D2, NR1H2, NR1H3, NR1I2, NR2C1,
NR2C2, NR2C2AP, NR2E1, NR2F6, NR3C1, NR3C2, NR4A1, NR4A2, NR4A3, NR5A1, NRBF2, NRBP1, NRDC, NREP, NRF1, NRG1, NRG2, NRG4, NRGN, NRIP1, NRL, NRSN2, NRXN2, NRXN3, NSA2,
NSD1, NSD2, NSD3, NSFL1C, NSG2, NSL1, NSMAF, NSMCE1, NSMCE2, NSMCE3, NSMCE4A, NSRP1, NSUN2, NSUN3, NSUN4, NSUN5, NSUN6, NT5C, NT5DC1, NT5DC2, NT5M, NTAN1, NTAQ1, NTF3, NTM,
NTMT1, NTN1, NTNG1, NUB1, NUBP1, NUBPL, NUCB1, NUCB2, NUCKS1, NUCLEOLIN, NUDC, NUDCD1, NUDCD2, NUDCD3, NUDT1, NUDT13, NUDT15, NUDT16L1, NUDT17, NUDT19, NUDT2, NUDT21, NUDT22, NUDT3, NUDT5,
NUDT6, NUDT8, NUDT9, NUF2, NUFIP1, NUFIP2, NUMA1, NUP107, NUP133, NUP153, NUP155, NUP160, NUP188, NUP205, NUP210L, NUP214, NUP35, NUP37, NUP42, NUP43, NUP50, NUP54, NUP58, NUP62, NUP85,
NUP88, NUP93, NUP98, NUPR1, NUS1, NUSAP1, NUTF2, NUTM1, NVL, NWD1, NXF1, NXN, NXPE3, NXPH2, NXT1, OARD1, OAS1, OAS3, OAZ1, OAZ2, OAZ3, OBI1, OBSL1, OCA2, OCEL1,
OCIAD1, OCIAD2, OCRL, ODAD1, ODAD3, ODAD4, ODC1, ODF2L, ODR4, OFD1, OGA, OGDH, OGDHL, OGFOD1, OGFOD3, OGFR, OGFRL1, OGG1, OGT, OIP5, OLA1, OLFM3, OMA1, ONECUT1, OPA1,
OPN3, OPRK1, OPTN, OR13G1, OR51D1, OR6C2, OR7A5, OR7C1, ORAI1, ORAI2, ORC1, ORC2, ORC3, ORC4, ORC5, ORMDL1, ORMDL2, ORMDL3, OS9, OSBP, OSBP2, OSBPL11, OSBPL1A, OSBPL6, OSBPL7,
OSBPL8, OSCAR, OSCP1, OSER1, OSGEP, OSGEPL1, OSGIN1, OSGIN2, OSMR, OSR2, OSTF1, OSTM1, OTUB1, OTUD1, OTUD3, OTUD4, OTUD5, OTUD6B, OTUD7B, OTULIN, OVCA2, OXA1L, OXCT1, OXLD1, OXNAD1,
OXR1, OXSM, OXSR1, P2RX4, P2RX5, P2RY1, P3H1, P4HA1, P4HB, P4HTM, PA2G4, PAAF1, PAAT, PABIR1, PABPC4, PABPC5, PACC1, PACRGL, PACSIN2, PADI2, PAF1, PAFAH1B1, PAFAH1B2, PAFAH2, PAGR1,
PAICS, PAIP1, PAIP2, PAIP2B, PAK1, PAK1IP1, PAK2, PAK4, PAK6, PALB2, PALM, PALM3, PALMD, PALS1, PALS2, PAN2, PAN3, PANK1, PANK2, PANK3, PAPOLA, PAPOLG, PAPSS1, PAQR3, PAQR4,
PAQR7, PAQR8, PAQR9, PARD3B, PARD6A, PARD6B, PARD6G, PARG, PARL, PARN, PARP1, PARP10, PARP12, PARP14, PARP2, PARP3, PARP4, PARP6, PARP8, PARP9, PARPBP, PARS2, PARVB, PASK, PATJ,
PATL1, PAWR, PAXBP1, PAXIP1, PAXX, PBK, PBRM1, PBX1, PBX3, PC, PCBD2, PCBP1, PCBP2, PCBP4, PCCA, PCCB, PCDH1, PCDH7, PCDH9, PCDHB10, PCDHB11, PCDHB2, PCDHB4, PCDHB5, PCDHGA11,
PCDHGA5, PCED1A, PCF11, PCGF1, PCGF3, PCGF5, PCID2, PCIF1, PCLAF, PCLO, PCM1, PCMTD1, PCNA, PCNP, PCNT, PCNX3, PCNX4, PCOLCE, PCSK1, PCSK4, PCSK5, PCSK7, PCTP, PCYOX1, PCYT1A,
PCYT1B, PCYT2, PDAP1, PDCD1, PDCD10, PDCD11, PDCD1LG2, PDCD2, PDCD2L, PDCD4, PDCD5, PDCD6, PDCD6IP, PDCD7, PDCL, PDCL3, PDE11A, PDE12, PDE1B, PDE4A, PDE4D, PDE6D, PDE7A, PDE7B, PDE8A,
PDF, PDGFA, PDGFC, PDGFD, PDHA1, PDHX, PDIA4, PDK1, PDK2, PDK3, PDK4, PDLIM2, PDLIM7, PDP1, PDPK1, PDPN, PDRG1, PDS5A, PDS5B, PDSS1, PDSS2, PDXDC1, PDXK, PDXP, PDZD2,
PDZD8, PDZD9, PEA15, PEAK1, PEBP1, PECR, PEDS1, PEDS1-UBE2V1, PEF1, PEG10, PELI1, PELI2, PELP1, PEMT, PER2, PERCC1, PES1, PET100, PET117, PEX1, PEX10, PEX11A, PEX11G, PEX12, PEX13,
PEX14, PEX16, PEX2, PEX26, PEX3, PEX39, PEX5L, PEX6, PEX7, PF4, PFDN1, PFDN2, PFDN4, PFDN5, PFKFB2, PFKFB4, PFKL, PFKM, PFN1, PFN3, PFN4, PGAM1, PGAM5, PGAP2, PGAP3,
PGAP4, PGAP6, PGBD1, PGBD2, PGBD3, PGBD4, PGD, PGF, PGGT1B, PGK1, PGLS, PGM1, PGM2, PGM2L1, PGM3, PGP, PGRMC2, PGS1, PHACTR2, PHAF1, PHAX, PHB1, PHB2, PHC1, PHC2,
PHC3, PHETA1, PHF1, PHF10, PHF12, PHF13, PHF19, PHF20, PHF20L1, PHF21A, PHF21B, PHF23, PHF3, PHF5A, PHF6, PHF7, PHGDH, PHGR1, PHIP, PHKA1, PHKB, PHKG1, PHKG2, PHLDB2, PHLDB3,
PHLPP1, PHOSPHO1, PHOSPHO2, PHPT1, PHRF1, PHTF2, PHYH, PHYHIPL, PHYKPL, PI4K2A, PI4KA, PI4KB, PIAS1, PIAS2, PIAS4, PIBF1, PICALM, PICK1, PIDD1, PIERCE1, PIERCE2, PIEZO1, PIF1, PIGA, PIGB,
PIGBOS1, PIGC, PIGF, PIGG, PIGH, PIGK, PIGL, PIGM, PIGN, PIGO, PIGP, PIGQ, PIGS, PIGT, PIGU, PIGV, PIGX, PIGY, PIGZ, PIH1D1, PIH1D2, PIK3C2A, PIK3C3, PIK3CA, PIK3CB,
PIK3IP1, PIK3R1, PIK3R3, PIK3R4, PIKFYVE, PIM1, PIM3, PINLYP, PINX1, PIP4K2B, PIP4K2C, PIP4P1, PIP4P2, PIP5K1B, PIPOX, PISD, PITHD1, PITPNB, PITPNM1, PITX1, PIWIL2, PIWIL4, PJA1, PJA2, PJVK,
PKD1L3, PKDCC, PKHD1, PKIA, PKIB, PKIG, PKM, PKMYT1, PKN2, PKN3, PKNOX1, PKP1, PKP2, PKP4, PLA1A, PLA2G12A, PLA2G15, PLA2G2A, PLA2G2F, PLA2G4C, PLA2G7, PLA2R1, PLAA, PLAAT1, PLAAT4,
PLAG1, PLAGL1, PLAGL2, PLBD2, PLCB4, PLCD1, PLCD3, PLCD4, PLCG1, PLCG2, PLCXD2, PLD3, PLD5, PLEC, PLEK2, PLEKHA1, PLEKHA3, PLEKHA6, PLEKHA8, PLEKHB1, PLEKHB2, PLEKHD1, PLEKHF1, PLEKHF2, PLEKHG1,
PLEKHG6, PLEKHG7, PLEKHH1, PLEKHH2, PLEKHH3, PLEKHM3, PLEKHO1, PLGRKT, PLIN1, PLK2, PLK3, PLK4, PLLP, PLPBP, PLPP1, PLPP3, PLPP5, PLPP6, PLPPR5, PLS1, PLSCR1, PLXDC1, PLXNA2, PLXNB1, PLXNB3,
PM20D1, PM20D2, PMEL, PMF1, PMM1, PMM2, PMP22, PMPCA, PMPCB, PMS1, PMS2, PMVK, PNISR, PNKD, PNMT, PNN, PNO1, PNOC, PNP, PNPLA3, PNPLA6, PNPLA7, PNPLA8, PNPO, PNPT1,
PNRC1, PNRC2, POC1A, POC1B, POC1B-GALNT4, POC5, POFUT1, POFUT3, POGK, POGLUT1, POGLUT2, POLA1, POLA2, POLB, POLD1, POLD2, POLD3, POLD4, POLDIP2, POLDIP3, POLE, POLE2, POLE3, POLE4, POLG,
POLG2, POLH, POLK, POLL, POLM, POLN, POLQ, POLR1A, POLR1B, POLR1C, POLR1D, POLR1E, POLR1F, POLR1G, POLR1H, POLR2A, POLR2B, POLR2C, POLR2D, POLR2E, POLR2F, POLR2G, POLR2H, POLR2K, POLR2L,
POLR2M, POLR3A, POLR3B, POLR3C, POLR3D, POLR3E, POLR3F, POLR3G, POLR3GL, POLR3H, POLRMT, POM121, POM121C, POM121L2, POMGNT1, POMK, POMP, POMT1, POMT2, POMZP3, PON2, POP1, POP4, POP5, POP7,
POPDC3, POR, POT1, POU2F1, POU5F1B, PPA1, PPA2, PPAN, PPARA, PPARD, PPAT, PPCDC, PPCS, PPDPF, PPEF1, PPFIA1, PPFIA3, PPFIBP1, PPFIBP2, PPHLN1, PPIA, PPIB, PPIC, PPID, PPIG,
PPIH, PPIL1, PPIL2, PPIL3, PPIL4, PPIL6, PPIP5K2, PPM1B, PPM1D, PPM1F, PPM1G, PPM1H, PPM1K, PPM1L, PPM1M, PPM1N, PPME1, PPOX, PPP1CB, PPP1CC, PPP1R10, PPP1R11, PPP1R12A, PPP1R12B, PPP1R12C,
PPP1R13B, PPP1R13L, PPP1R14A, PPP1R14B, PPP1R15A, PPP1R15B, PPP1R16B, PPP1R18, PPP1R2, PPP1R21, PPP1R35, PPP1R37, PPP1R3C, PPP1R3D, PPP1R3E, PPP1R42, PPP1R7, PPP1R8, PPP1R9B, PPP2CA, PPP2CB, PPP2R1A, PPP2R1B, PPP2R2D, PPP2R3B,
PPP2R3C, PPP2R5A, PPP2R5B, PPP2R5C, PPP2R5E, PPP3CA, PPP3CB, PPP3R1, PPP4C, PPP4R1, PPP4R3A, PPP4R3B, PPP5D1P, PPP6C, PPP6R1, PPP6R2, PPP6R3, PPRC1, PPT1, PPT2, PPTC7, PPWD1, PRADC1, PRC1, PRDM1,
PRDM10, PRDM15, PRDM2, PRDM4, PRDX2, PRDX3, PRDX5, PRDX6, PREB, PRELID1, PRELID3A, PREP, PREPL, PREX1, PREX2, PRH1, PRICKLE4, PRIM1, PRIM2, PRKAA1, PRKAA2, PRKAB1, PRKAB2, PRKACA, PRKACB,
PRKAG1, PRKAR2A, PRKCA, PRKCD, PRKCE, PRKCI, PRKCQ, PRKCSH, PRKD1, PRKD2, PRKD3, PRKDC, PRKRA, PRKRIP1, PRKX, PRLR, PRM3, PRMT1, PRMT2, PRMT3, PRMT5, PRMT6, PRMT7, PRMT9, PRNP,
PROC, PROCR, PROKR1, PROM2, PRORP, PROS1, PROSER1, PROSER2, PROSER3, PRPF18, PRPF19, PRPF3, PRPF31, PRPF38A, PRPF38B, PRPF39, PRPF40A, PRPF40B, PRPF6, PRPS1, PRPS2, PRPSAP1, PRR11, PRR12, PRR13,
PRR14L, PRR15L, PRR18, PRR3, PRR34, PRR4, PRR5, PRR5-ARHGAP8, PRR7, PRRC1, PRRC2A, PRRC2B, PRRC2C, PRRG2, PRRT1, PRRT1B, PRRT3, PRSS16, PRSS22, PRSS23, PRSS46P, PRTFDC1, PRUNE1, PRUNE2, PRXL2A,
PRXL2C, PSAP, PSAT1, PSCA, PSD, PSD2, PSD4, PSEN1, PSENEN, PSIP1, PSMA1, PSMA2, PSMA3, PSMA4, PSMA5, PSMA6, PSMA7, PSMB1, PSMB3, PSMB4, PSMB5, PSMB6, PSMB7, PSMB8, PSMB9,
PSMC1, PSMC2, PSMC3, PSMC3IP, PSMC4, PSMC5, PSMC6, PSMD1, PSMD10, PSMD11, PSMD12, PSMD13, PSMD14, PSMD2, PSMD3, PSMD4, PSMD5, PSMD6, PSMD7, PSMD8, PSMD9, PSME1, PSME2, PSME3, PSME3IP1,
PSME4, PSMF1, PSMG1, PSMG2, PSMG3, PSMG4, PSPC1, PSPH, PSRC1, PSTK, PTAR1, PTBP1, PTBP2, PTCD1, PTCD2, PTCD3, PTCH1, PTDSS1, PTDSS2, PTEN, PTER, PTGDR2, PTGER4, PTGES, PTGES2,
PTGES3, PTGES3L, PTGFRN, PTGIS, PTGR1, PTGR2, PTGR3, PTK2B, PTK6, PTK7, PTMA, PTMS, PTOV1, PTP4A1, PTP4A2, PTPDC1, PTPMT1, PTPN1, PTPN11, PTPN12, PTPN13, PTPN14, PTPN23, PTPN3, PTPN4,
PTPN6, PTPRD, PTPRF, PTPRG, PTPRK, PTPRM, PTPRS, PTRH2, PTRHD1, PTS, PTTG1, PUDP, PUM1, PUM2, PUM3, PURA, PURB, PURG, PUS1, PUS10, PUS3, PUS7, PUS7L, PUSL1, PVALEF,
PWP1, PWWP2A, PWWP3A, PXMP2, PXMP4, PXT1, PXYLP1, PYCR2, PYCR3, PYGL, PYGO1, PYGO2, PYROXD1, PYROXD2, PYURF, QARS1, QDPR, QNG1, QPCT, QPCTL, QRFPR, QRICH1, QRSL1, QSER1, QSOX1,
QTGAL, QTMAN, R3HCC1, R3HCC1L, R3HDM1, R3HDM2, RAB10, RAB11A, RAB11B, RAB11FIP2, RAB11FIP3, RAB11FIP5, RAB12, RAB14, RAB17, RAB18, RAB19, RAB1A, RAB1B, RAB20, RAB21, RAB23, RAB24, RAB25, RAB26,
RAB27A, RAB29, RAB2A, RAB2B, RAB30, RAB33B, RAB34, RAB35, RAB37, RAB3A, RAB3C, RAB3GAP1, RAB3GAP2, RAB3IP, RAB4B, RAB5A, RAB5B, RAB5C, RAB5IF, RAB6A, RAB6B, RAB7A, RAB8A, RAB8B, RAB9A,
RABAC1, RABEP1, RABEP2, RABEPK, RABGAP1, RABGAP1L, RABGEF1, RABGGTA, RABGGTB, RABIF, RABL3, RABL6, RAC1, RAC3, RACGAP1, RACK1, RAD1, RAD17, RAD18, RAD21, RAD21L1, RAD23A, RAD23B, RAD50, RAD51,
RAD51AP1, RAD51B, RAD51C, RAD51D, RAD52, RAD54B, RAD54L, RAD9A, RAE1, RAET1G, RAET1L, RAF1, RAG1, RAI14, RALA, RALB, RALBP1, RALGAPB, RALGDS, RALGPS2, RALY, RAMAC, RAMP2, RAN, RANBP1,
RANBP10, RANBP2, RANBP3, RANBP3L, RANBP6, RANBP9, RANGAP1, RAP1B, RAP1GAP, RAP1GAP2, RAP1GDS1, RAP2A, RAP2B, RAPGEF1, RAPGEF5, RAPGEF6, RAPH1, RARA, RARS1, RARS2, RASA1, RASAL1, RASAL2, RASEF, RASGEF1B,
RASIP1, RASL10B, RASL11A, RASSF1, RASSF4, RASSF6, RASSF7, RASSF8, RASSF9, RAVER1, RAVER2, RB1, RB1CC1, RBAK, RBBP4, RBBP5, RBBP6, RBBP8, RBBP8NL, RBBP9, RBCK1, RBFOX2, RBIS, RBKS, RBL1,
RBL2, RBM10, RBM11, RBM12, RBM12B, RBM14, RBM15, RBM15B, RBM18, RBM19, RBM20, RBM22, RBM23, RBM24, RBM25, RBM26, RBM27, RBM28, RBM3, RBM33, RBM34, RBM38, RBM39, RBM4, RBM42,
RBM43, RBM45, RBM47, RBM48, RBM4B, RBM5, RBM6, RBM7, RBM8A, RBMS2, RBMS3, RBMX, RBMXL1, RBP4, RBPJ, RBPMS, RBSN, RBX1, RC3H1, RC3H2, RCAN1, RCAN3, RCBTB2, RCC1, RCC1L,
RCC2, RCCD1, RCE1, RCHY1, RCL1, RCN1, RCOR1, RCOR2, RCOR3, RDH10, RDH11, RDH14, REC8, RECK, RECQL, REEP3, REEP4, REEP5, REEP6, REL, RELA, RELCH, RELL1, RELL2, REP15
